Set: transportation
Species: Homo sapiens
Database: Harmonizome dataset GeneRIF Biological Term Annotations
Set type: biological term
Association: gene-biological term associations from literature-supported statements describing functions of genes
Measurement: association by literature curation

Genes (16):
- BSG (basigin (Ok blood group))
- FGF1 (fibroblast growth factor 1)
- MUTYH (mutY DNA glycosylase)
- POMC (proopiomelanocortin)
- LCN2 (lipocalin 2)
- S100A13 (S100 calcium binding protein A13)
- TGFBR2 (transforming growth factor beta receptor 2)
- RHOA (ras homolog family member A)
- SLC16A1 (solute carrier family 16 member 1)
- KIF3A (kinesin family member 3A)
- SLC19A1 (solute carrier family 19 member 1)
- ABCG2 (ATP binding cassette subfamily G member 2 (JR blood group))
- UCP2 (uncoupling protein 2)
- SNCA (synuclein alpha)
- SLC10A1 (solute carrier family 10 member 1)
- TGFB1 (transforming growth factor beta 1)
